Set: positive regulation of biosynthetic process
Species: Homo sapiens
Database: Harmonizome dataset GO Biological Process Annotations 2023
Description: Any process that activates or increases the frequency, rate or extent of the chemical reactions and pathways resulting in the formation of substances. (Gene Ontology, GO_0009891)
Link: http://amigo.geneontology.org/amigo/term/GO_0009891
Set type: biological process
Association: gene-biological process associations from curated gene annotations
Measurement: association by literature curation

Genes (45):
ADGRB1, AKT1, AMELX, APOE, BMP4, CCL5, CD36, CREB1, CREB3L1, CREBL2, CXCL8, CYBA, F2, F2R, GRIN1, HDAC2, HSD17B13, INS, LARP6, MLST8, MLXIPL, MMP8, MTOR, MTPN, NR1H3,
PCK1, PLCG2, PPARA, RAB27A, RGCC, RPTOR, RUNX1, SCX, SERPINF2, SIRT4, SLC5A3, SORBS1, SUCO, TGFB1, TGFB3, TLR4, TLR6, VIM, WNT4, ZBTB20
